spinal cord (part 12 of 13)
Mus musculus, Alliance of Genome Resources curated wild-type expression

Identifier: EMAPA:17577
Parent terms: part of central nervous system
Child terms with annotated genes: spinal cord floor plate (170); spinal cord lateral wall (1564); spinal cord roof plate (63); tail spinal cord (23); spinal cord meninges (141); spinal cord lumen (5); spinal cord central canal (38); spinal cord ependymal layer (7); spinal cord gray matter (279); spinal cord vascular element (22); spinal cord white matter (102); spinal cord region (164); cauda equina (4); spinal cord column (14)
Aspect: anatomical structure
Further genes annotated only to more specific terms: 707

Genes expressed here, continued:
- Btbd17: (TS23, RNA in situ) PMID:16602821; (TS28, RNA in situ) PMID:16602821
- Rgp1: (TS28, knock-in reporter) PMID:24194600
- Mki67 (antigen identified by monoclonal antibody Ki 67): (TS26, immunohistochemistry) PMID:32266943; (TS28, immunohistochemistry) PMID:19741146; 8 more
- Arfgef2: (TS25, RNA in situ) PMID:16320251; (TS27, RNA in situ) PMID:16320251; 1 more
- Pla2g4e: (TS22, RNA in situ) PMID:14681479
- Ube2m: (TS28, knock-in reporter) PMID:24194600
- Cadm3: (TS23, RNA in situ) PMID:21267068; (TS23, RNA in situ) PMID:25826454; 7 more
- Pdxdc1: (TS23, RNA in situ) PMID:16602821; (TS28, RNA in situ) PMID:16602821
- Ptprt: (TS22, RNA in situ) PMID:17953485; (TS22, RNA in situ) PMID:14681479
- Cfh: (TS28, RNA in situ) PMID:16602821; (TS23, RNA in situ) PMID:16602821
- Egr1: (TS28, RNA in situ) PMID:16602821; (TS23, RNA in situ) PMID:16602821
- Stra8: (TS23, RNA in situ) PMID:21267068
- Sncg: (TS23, RNA in situ) PMID:16602821; (TS28, western) PMID:14585981; 2 more
- Ncam1: (TS20, RNA in situ) PMID:8330525; (TS20, RNA in situ) PMID:1421527; 15 more
- Gbgt1: (TS22, RNA in situ) PMID:14681479
- Syt1: (TS22, RNA in situ) PMID:14681479; (TS23, RNA in situ) PMID:21267068
- Avl9: (TS23, RNA in situ) PMID:21267068
- Sfpq: (TS27, RNA in situ) PMID:16033648; (TS21, RNA in situ) PMID:16033648
- Stx4a: (TS28, RNA in situ) PMID:16602821; (TS23, RNA in situ) PMID:16602821
- Supt5: (TS23, RNA in situ) PMID:21267068; (TS27, RNA in situ) PMID:15618518
- Atoh1: (TS21, RNA in situ) PMID:15618518; (TS21, RNA in situ) PMID:7721778; 3 more
- Slc22a6: (TS28, RT-PCR)
- Qki: (TS21, RNA in situ) PMID:16033648; (TS27, RNA in situ) PMID:16033648
- Necab3: (TS23, RNA in situ) PMID:21267068
- Srcin1: (TS28, knock-in reporter) PMID:24194600
- Gpr6: (TS23, RNA in situ) PMID:16602821; (TS28, RNA in situ) PMID:16602821
- Abhd4: (TS28, RNA in situ) PMID:16602821; (TS23, RNA in situ) PMID:16602821
- Trmt2a: (TS28, RT-PCR) PMID:14614146
- Fgf15: (TS20, RNA in situ) PMID:9310317; (TS22, RNA in situ) PMID:9310317; 3 more
- Hip1r: (TS20, RNA in situ) PMID:19026994
- Srebf1: (TS27, RNA in situ) PMID:15618518; (TS22, RNA in situ) PMID:14681479; 1 more
- Elf1: (TS27, RNA in situ) PMID:15618518
- Prkar1b: (TS22, RNA in situ) PMID:14681479; (TS22, RNA in situ) PMID:2619996; 4 more
- Umad1: (TS28, RNA in situ) PMID:16602821; (TS23, RNA in situ) PMID:16602821
- Tmem98: (TS28, RT-PCR) PMID:30249802; (TS27, RT-PCR) PMID:30249802; 1 more
- Myf6: (TS23, RNA in situ) PMID:21267068
- Tcf12: (TS21, RNA in situ) PMID:15618518; (TS26, RT-PCR) PMID:32266943; 4 more
- Tyms: (TS28, knock-in reporter) PMID:24194600
- Rtn3: (TS21, RNA in situ) PMID:15618518; (TS23, RNA in situ) PMID:21267068; 3 more
- Lpar2: (TS28, RNA in situ) PMID:16602821; (TS23, RNA in situ) PMID:16602821; 1 more
- Mypop: (TS23, RNA in situ) PMID:21267068
- Abcd2 (ATP-binding cassette, sub-family D member 2): (TS22, RNA in situ) PMID:14681479
- Kcnip4: (TS28, RNA in situ) PMID:16602821; (TS28, RNA in situ) PMID:16112838; 2 more
- Slc6a9: (TS28, western) PMID:22695116; (TS28, knock-in reporter); 5 more
- Slc35f2: (TS22, RNA in situ) PMID:14681479
- Cdk5r1: (TS23, RNA in situ) PMID:8090221; (TS23, RNA in situ) PMID:16602821; 2 more
- Slc36a2: (TS22, RNA in situ) PMID:14681479
- Trim25: (TS22, RNA in situ) PMID:14681479
- Mns1 (meiosis-specific nuclear structural protein 1): (TS28, RT-PCR)
- Gstm1: (TS22, RNA in situ) PMID:14681479
- Pld3 (phospholipase D family member 3): (TS22, RNA in situ) PMID:14681479
- Abca3: (TS28, knock-in reporter) PMID:24194600; (TS23, RNA in situ) PMID:21267068
- Abcb7: (TS28, RNA in situ) PMID:16602821; (TS23, RNA in situ) PMID:16602821
- Zfp420: (TS28, knock-in reporter) PMID:24194600
- Mamld1 (mastermind-like domain containing 1): (TS20, RNA in situ) PMID:17086185
- Tcf20: (TS21, RNA in situ) PMID:15618518; (TS27, RNA in situ) PMID:15618518
- Aoc3: (TS28, western) PMID:18729210
- Ptpn5: (TS28, RNA in situ) PMID:16602821; (TS23, RNA in situ) PMID:21267068; 1 more
- Cntn2: (TS22, western) PMID:11714688; (TS20, immunohistochemistry) PMID:17954614; 14 more
- Agap1: (TS20, RNA in situ) PMID:12640130; (TS28, RNA in situ) PMID:16602821; 1 more
- Cd200r1: (TS23, RNA in situ) PMID:16602821; (TS28, RNA in situ) PMID:16602821
- Mnat1: (TS28, RT-PCR)
- Grid2: (TS28, RT-PCR)
- Mcts2 (malignant T cell amplified sequence 2): (TS23, RNA in situ) PMID:24063864
- Htr1d: (TS28, knock-in reporter) PMID:24194600; (TS28, RT-PCR); 2 more
- Ist1: (TS23, RNA in situ) PMID:21267068
- Kcnj12: (TS28, RT-PCR)
- Pla2g7: (TS22, RNA in situ) PMID:14681479
- Dnase1l2 (deoxyribonuclease 1-like 2): (TS28, knock-in reporter) PMID:24194600
- Rbms2: (TS27, RNA in situ) PMID:16033648; (TS21, RNA in situ) PMID:16033648
- Lypd8l: (TS23, RNA in situ) PMID:21267068
- Cntn6: (TS23, RNA in situ) PMID:25826454
- Acad9: (TS22, RNA in situ) PMID:14681479
- Neurl3: (TS23, RNA in situ) PMID:21267068
- Dmrta2: (TS22, RNA in situ) PMID:14681479
- Myo10 (myosin X): (TS28, RNA in situ) PMID:16602821; (TS23, RNA in situ) PMID:16602821
- Syt11: (TS22, RNA in situ) PMID:14681479
- Eif1ad: (TS28, knock-in reporter) PMID:24194600
- Cdc42ep4: (TS28, RNA in situ) PMID:16602821; (TS23, RNA in situ) PMID:16602821
- Lpl: (TS22, RNA in situ) PMID:14681479
- Pdha2: (TS22, RNA in situ) PMID:14681479
- Elovl2 (ELOVL fatty acid elongase 2): (TS23, RNA in situ) PMID:21267068; (TS22, RNA in situ) PMID:14681479
- Dpp9: (TS27, RNA in situ) PMID:28887018; (TS27, immunohistochemistry) PMID:28887018
- Hacd4: (TS23, RNA in situ) PMID:16602821; (TS28, RNA in situ) PMID:16602821
- Stau1: (TS27, RNA in situ) PMID:16033648; (TS28, RNA in situ) PMID:16602821; 2 more
- Bid: (TS28, RT-PCR)
- Arid1b: (TS22, RNA in situ) PMID:14681479
- Calm3: (TS22, RNA in situ) PMID:14681479
- Hsp90aa1: (TS23, immunohistochemistry) PMID:12136260
- Htr1a (5-hydroxytryptamine (serotonin) receptor 1A): (TS23, RNA in situ) PMID:16602821; (TS28, RT-PCR); 2 more
- Itm2b: (TS23, RNA in situ) PMID:16602821; (TS28, RNA in situ) PMID:16602821
- Kbtbd3: (TS27, RNA in situ) PMID:15618518
- Srsf4: (TS21, RNA in situ) PMID:16033648; (TS27, RNA in situ) PMID:16033648
- Usp12: (TS28, knock-in reporter) PMID:24194600
- Ccer1: (TS23, RNA in situ) PMID:21267068
- Crmp1: (TS23, RNA in situ) PMID:21267068
- Unc5b: (TS20, RNA in situ) PMID:16510500
- Hdac1: (TS21, immunohistochemistry) PMID:18651664; (TS23, RNA in situ) PMID:16602821; 2 more
- Pigp: (TS22, RNA in situ) PMID:14681479
- Sprr1b: (TS28, knock-in reporter) PMID:24194600
- Gpr85: (TS23, RNA in situ) PMID:21267068
- Csn1s2a: (TS23, RNA in situ) PMID:21267068
- Dnttip1: (TS28, knock-in reporter) PMID:24194600
- Pnpt1: (TS27, RNA in situ) PMID:16033648
- Cdh13: (TS22, RNA in situ) PMID:17953485; (TS22, RNA in situ) PMID:14681479
- Cpeb1 (cytoplasmic polyadenylation element binding protein 1): (TS21, RNA in situ) PMID:16033648
- Afmid: (TS28, knock-in reporter) PMID:24194600
- Dusp18: (TS23, RNA in situ) PMID:21267068; (TS23, RNA in situ) PMID:16602821; 1 more
- Mbp: (TS27, immunohistochemistry) PMID:37371026; (TS24, RNA in situ) PMID:12837627; 35 more
- Pdxp: (TS22, RNA in situ) PMID:14681479; (TS23, RNA in situ) PMID:21267068
- Aif1: (TS28, immunohistochemistry) PMID:37371026; (TS24, immunohistochemistry) PMID:37371026; 1 more
- Ftcd: (TS22, RNA in situ) PMID:14681479
- Pdzd8: (TS28, knock-in reporter) PMID:24194600
- Lrfn2: (TS28, knock-in reporter) PMID:24194600; (TS23, RNA in situ) PMID:16602821; 1 more
- Slc6a13: (TS28, RT-PCR)
- Zfp568: (TS23, RNA in situ) PMID:16602821; (TS28, RNA in situ) PMID:16602821
- Dnaja1: (TS28, knock-in reporter) PMID:24194600
- Nup88: (TS21, RNA in situ) PMID:16033648; (TS27, RNA in situ) PMID:16033648
- Bnc2: (TS27, knock-in reporter) PMID:26923665
- Cbarp: (TS23, RNA in situ) PMID:21267068
- Elk3: (TS20, RNA in situ) PMID:11287193; (TS22, RNA in situ) PMID:14681479
- Ccr9: (TS23, RNA in situ) PMID:16602821; (TS28, RNA in situ) PMID:16602821
- Lrig1: (TS22, RNA in situ) PMID:14681479; (TS23, RNA in situ) PMID:25826454
- Mcam: (TS24, RNA in situ) PMID:25826454; (TS27, RNA in situ) PMID:25826454; 4 more
- Calr: (TS28, western) PMID:20015956; (TS26, western) PMID:20015956
- Cygb: (TS20, RNA in situ) PMID:16899760; (TS28, knock-in reporter) PMID:24194600
- Nrxn3: (TS28, RT-PCR) PMID:9223334; (TS25, RT-PCR) PMID:9223334; 3 more
- Setbp1: (TS28, RNA in situ) PMID:16602821; (TS23, RNA in situ) PMID:16602821
- Hoxa13: (TS23, RNA in situ) PMID:21267068
- Camk2d: (TS23, RNA in situ) PMID:16602821; (TS28, RNA in situ) PMID:16602821
- Helz2: (TS22, RNA in situ) PMID:14681479
- Cdipt: (TS22, RNA in situ) PMID:14681479
- Gdpd1: (TS23, RNA in situ) PMID:21267068
- Osbpl6: (TS28, RT-PCR) PMID:12215260; (TS23, RNA in situ) PMID:21267068; 1 more
- Tbc1d17: (TS28, RNA in situ) PMID:16602821; (TS23, RNA in situ) PMID:16602821
- Pde9a: (TS22, RNA in situ) PMID:12466854; (TS22, RNA in situ) PMID:14681479; 1 more
- Nxf7: (TS21, RNA in situ) PMID:16033648; (TS27, RNA in situ) PMID:16033648
- Nucleolin: (TS27, RNA in situ) PMID:16033648; (TS21, RNA in situ) PMID:16033648
- Son: (TS27, RNA in situ) PMID:16033648; (TS22, RNA in situ) PMID:14681479; 2 more
- Drc8: (TS28, knock-in reporter) PMID:24194600
- Atp2a2: (TS28, immunohistochemistry) PMID:35036403; (TS28, knock-in reporter) PMID:24194600
- Wnt5a: (TS28, RT-PCR); (TS23, RNA in situ) PMID:21267068; 1 more
- Ubn2: (TS28, RNA in situ) PMID:16602821; (TS23, RNA in situ) PMID:16602821
- Sall1: (TS21, RNA in situ) PMID:11231076
- Mbd4: (TS23, RNA in situ) PMID:16602821; (TS28, RNA in situ) PMID:16602821
- Ncoa5: (TS28, knock-in reporter) PMID:24194600
- Plppr2: (TS23, RNA in situ) PMID:21267068
- Tnxb: (TS28, knock-in reporter) PMID:24194600
- Ddx17: (TS23, RNA in situ) PMID:16602821; (TS28, RNA in situ) PMID:16602821
- Tgfb3: (TS20, immunohistochemistry) PMID:1955457; (TS26, immunohistochemistry) PMID:1955457; 1 more
- Hspa4l: (TS28, RT-PCR); (TS23, RNA in situ) PMID:21267068
- Tst: (TS28, knock-in reporter) PMID:24194600; (TS22, RNA in situ) PMID:14681479
- Pnp: (TS22, RNA in situ) PMID:14681479
- Eif2b4 (eukaryotic translation initiation factor 2B, subunit 4 delta): (TS28, RNA in situ) PMID:16602821; (TS28, knock-in reporter) PMID:24194600; 1 more
- Hoxc6: (TS20, immunohistochemistry) PMID:27568519; (TS20, RNA in situ) PMID:2458223; 4 more
- Mgat5b: (TS21, RNA in situ) PMID:24105809
- Eef1a1: (TS28, RT-PCR); (TS28, RNA in situ) PMID:16602821; 1 more
- Pcdh17: (TS22, RNA in situ) PMID:14681479
- Capg: (TS28, RNA in situ) PMID:16602821; (TS23, RNA in situ) PMID:16602821
- Apba2: (TS22, RNA in situ) PMID:14681479
- Chac1: (TS21, RT-PCR) PMID:19114063
- Pum2: (TS28, knock-in reporter) PMID:24194600
- Zkscan1: (TS23, RNA in situ) PMID:21267068
- Hrk: (TS21, RNA in situ) PMID:17535852
- B3galt2: (TS28, knock-in reporter); (TS22, RNA in situ) PMID:14681479; 1 more
- Tmem184c: (TS23, RNA in situ) PMID:21267068
- Ptf1a: (TS28, RNA in situ) PMID:16602821; (TS20, immunohistochemistry) PMID:20004188; 1 more
- Mrpl40: (TS28, RT-PCR) PMID:14614146
- Slc46a1: (TS28, knock-in reporter) PMID:24194600
- Boc: (TS28, RNA in situ) PMID:16602821; (TS20, RNA in situ) PMID:11891987; 4 more
- Smarcd1: (TS21, RNA in situ) PMID:15618518; (TS27, RNA in situ) PMID:15618518
- Gan: (TS26, western) PMID:21486449; (TS28, western) PMID:21486449; 3 more
- Oosp2: (TS23, RNA in situ) PMID:16602821; (TS28, RNA in situ) PMID:16602821
- Parp8: (TS28, knock-in reporter) PMID:24194600
- Mtf2: (TS22, RNA in situ) PMID:17266133; (TS22, RNA in situ) PMID:14681479
- Slc35h1: (TS28, RNA in situ) PMID:16602821; (TS23, RNA in situ) PMID:16602821
- Pxk: (TS23, RNA in situ) PMID:21267068
- Clcn2: (TS20, RNA in situ) PMID:11395011; (TS23, RNA in situ) PMID:16602821; 2 more
- Fam161a: (TS28, knock-in reporter) PMID:24194600
- Lepr: (TS28, RNA in situ) PMID:16602821; (TS28, RT-PCR); 1 more
- Klk8: (TS23, RNA in situ) PMID:16602821; (TS28, RNA in situ) PMID:16602821
- Ube2e2: (TS28, knock-in reporter) PMID:24194600
- Cnmd: (TS23, RNA in situ) PMID:16602821; (TS28, RNA in situ) PMID:16602821
- Nxf1: (TS21, RNA in situ) PMID:16033648; (TS27, RNA in situ) PMID:16033648
- Camk1d: (TS26, RNA in situ) PMID:17056143
- Ube2b (ubiquitin-conjugating enzyme E2B): (TS28, knock-in reporter) PMID:24194600
- mt-Nd3: (TS28, RT-PCR)
- Ldb3: (TS22, RNA in situ) PMID:14681479
- Gtf2e2: (TS28, knock-in reporter) PMID:24194600
- Aldh1a2 (aldehyde dehydrogenase family 1, subfamily A2): (TS20, immunohistochemistry) PMID:27568519; (TS20, immunohistochemistry) PMID:10570467; 2 more
- Stk10: (TS23, RNA in situ) PMID:21267068; (TS21, RNA in situ) PMID:8956278
- Gucy2e: (TS20, RT-PCR) PMID:17954614
- Hoxc13: (TS21, RNA in situ) PMID:7848872
- Irs1: (TS28, RT-PCR)
- Rin3: (TS28, knock-in reporter) PMID:24194600
- Ccl25: (TS23, RNA in situ) PMID:16602821; (TS28, RNA in situ) PMID:16602821
- Ppp2r5c: (TS23, RNA in situ) PMID:16602821; (TS28, RNA in situ) PMID:16602821
- Chd4: (TS28, knock-in reporter) PMID:24194600
- Spata2: (TS23, RNA in situ) PMID:16602821; (TS28, RNA in situ) PMID:16602821; 1 more
- Foxd2: (TS21, RNA in situ) PMID:15618518
- Nob1: (TS23, RNA in situ) PMID:21267068
- Scarb1: (TS28, knock-in reporter) PMID:24194600
- Aacs: (TS23, RNA in situ) PMID:21267068; (TS22, RNA in situ) PMID:14681479
- Cacna1a: (TS23, RNA in situ) PMID:21267068
- Bcar1: (TS28, RT-PCR)
- Hoxc12 (homeobox C12): (TS21, RNA in situ) PMID:7848872; (TS28, knock-in reporter) PMID:24194600
- Aip: (TS27, RNA in situ) PMID:15618518
- Wscd1: (TS23, RNA in situ) PMID:21267068
- Mir485: (TS23, RNA in situ) PMID:21267068
- Mtcl3: (TS20, RNA in situ) PMID:19243017; (TS22, RNA in situ) PMID:14681479
- Sox17: (TS23, RNA in situ) PMID:16602821; (TS28, RNA in situ) PMID:16602821
- Scg2: (TS28, knock-in reporter) PMID:24194600; (TS28, RNA in situ) PMID:16602821; 3 more
- Zfp773 (zinc finger protein 773): (TS27, RNA in situ) PMID:15618518; (TS21, RNA in situ) PMID:15618518
- Glb1: (TS22, RNA in situ) PMID:14681479
- Recql4: (TS28, knock-in reporter) PMID:24194600
- Emcn: (TS20, RNA in situ) PMID:19243017
- Psen2 (presenilin 2): (TS28, RNA in situ) PMID:16602821; (TS23, RNA in situ) PMID:16602821
- Plekhb1: (TS23, RNA in situ) PMID:16602821; (TS28, RNA in situ) PMID:16602821
- Ppm1g: (TS20, knock-in reporter) PMID:23723158; (TS28, knock-in reporter); 1 more
- Gpr20: (TS28, knock-in reporter) PMID:24194600
- Tm9sf4: (TS28, RNA in situ) PMID:16602821; (TS23, RNA in situ) PMID:16602821
- Gbx1: (TS28, knock-in reporter) PMID:24194600; (TS21, RNA in situ) PMID:32244588; 1 more
- Szt2: (TS28, northern) PMID:19624305
- Mtus1: (TS20, immunohistochemistry) PMID:24288149
- Yars2: (TS22, RNA in situ) PMID:14681479
- Mybl1: (TS21, RNA in situ) PMID:15618518
- Myog: (TS27, RNA in situ) PMID:15618518
- Atxn2: (TS24, immunohistochemistry) PMID:11471052; (TS23, immunohistochemistry) PMID:11471052; 1 more
- Fhl1: (TS22, RNA in situ) PMID:10906474; (TS22, RNA in situ) PMID:14681479; 1 more
- Srgap3: (TS28, RNA in situ) PMID:16602821; (TS20, RNA in situ) PMID:18343202; 5 more
- Mmp11: (TS21, RNA in situ) PMID:7743938; (TS20, RNA in situ) PMID:7743938
- Vangl2: (TS27, western) PMID:31909712; (TS23, RNA in situ) PMID:21267068
- 9330169B04Rik: (TS23, RNA in situ) PMID:21267068
- Adipor1: (TS28, RT-PCR); (TS28, knock-in reporter) PMID:24194600
- Pafah1b3: (TS28, RNA in situ) PMID:16602821; (TS28, RT-PCR); 1 more
- AB041806 (hypothetical protein, MNCb-2457): (TS23, RNA in situ) PMID:16602821; (TS28, RNA in situ) PMID:16602821
- Cacna1g: (TS28, RNA in situ) PMID:16602821; (TS23, RNA in situ) PMID:16602821
- Jkamp: (TS23, RNA in situ) PMID:21267068
- Hspa12a: (TS23, RNA in situ) PMID:16602821; (TS28, RNA in situ) PMID:16602821
- Smim14 (small integral membrane protein 14): (TS23, RNA in situ) PMID:21267068
- Trit1: (TS28, knock-in reporter) PMID:24194600; (TS22, RNA in situ) PMID:14681479
- Wnk2: (TS23, RNA in situ) PMID:21267068
- Mllt11: (TS23, RNA in situ) PMID:21267068; (TS20, RNA in situ) PMID:24839873
- Arsk: (TS28, knock-in reporter) PMID:24194600
- Bhlhe23 (basic helix-loop-helix family, member e23): (TS21, RNA in situ) PMID:11863370
- Rrp8: (TS28, knock-in reporter) PMID:24194600; (TS23, RNA in situ) PMID:16602821; 1 more
- Gch1: (TS22, RNA in situ) PMID:14681479
- Jmjd7: (TS22, RNA in situ) PMID:14681479
- Ercc4: (TS28, RNA in situ) PMID:16602821; (TS23, RNA in situ) PMID:16602821
- Herc1: (TS23, RNA in situ) PMID:21267068
- Phpt1: (TS22, RNA in situ) PMID:14681479; (TS28, knock-in reporter) PMID:24194600
- Papss1: (TS22, RNA in situ) PMID:14681479
- Alk (anaplastic lymphoma kinase): (TS20, RNA in situ) PMID:16458083; (TS21, immunohistochemistry) PMID:16458083; 7 more
- Nos1: (TS21, immunohistochemistry) PMID:17492640; (TS21, immunohistochemistry) PMID:17954614; 9 more
- Sfxn5: (TS28, knock-in reporter) PMID:24194600
- Cx3cl1: (TS28, RNA in situ) PMID:16602821; (TS23, RNA in situ) PMID:16602821
- Grik5: (TS24, RNA in situ) PMID:23076118; (TS27, RT-PCR) PMID:23076118; 5 more
- Rabl2: (TS28, knock-in reporter) PMID:24194600
- Dppa1: (TS28, knock-in reporter) PMID:24194600; (TS23, RNA in situ) PMID:16602821; 1 more
- Pmepa1: (TS28, knock-in reporter) PMID:24194600
- Tafa1: (TS28, knock-in reporter) PMID:24194600
- Asb8: (TS28, knock-in reporter) PMID:24194600
- Taf15: (TS28, western) PMID:30354839; (TS27, western) PMID:30354839; 3 more
- Pias4: (TS28, RT-PCR) PMID:10854042
- Cbx1: (TS22, RNA in situ) PMID:14681479
- Icam2: (TS23, RNA in situ) PMID:16602821; (TS28, RNA in situ) PMID:16602821
- Ptch2: (TS28, knock-in reporter) PMID:24194600; (TS20, knock-in reporter) PMID:25448692; 3 more
- Snai1: (TS27, RNA in situ) PMID:15618518
- Mapk8: (TS28, western) PMID:21880919; (TS23, RNA in situ) PMID:21267068
- Alg14: (TS28, knock-in reporter) PMID:24194600
- Hira: (TS28, RT-PCR) PMID:14614146; (TS28, RNA in situ) PMID:16602821; 1 more
- Pcca: (TS22, RNA in situ) PMID:14681479
- Vtn (vitronectin): (TS22, immunohistochemistry) PMID:19760599; (TS20, immunohistochemistry) PMID:17504807; 1 more
- Caly: (TS23, RNA in situ) PMID:21267068
- Ccng1: (TS28, RT-PCR)
- Cntn3: (TS22, RNA in situ) PMID:14681479
- Gfap: (TS26, immunohistochemistry) PMID:11955448; (TS26, RNA in situ) PMID:19258013; 14 more
- Ing2: (TS28, knock-in reporter) PMID:24194600
- Hgh1: (TS28, RNA in situ) PMID:16602821; (TS23, RNA in situ) PMID:16602821
- Meak7: (TS28, RT-PCR) PMID:26668325
- Adgrb2: (TS28, knock-in reporter) PMID:24194600
- Mia3: (TS20, RNA in situ) PMID:15183315
- Slc16a6: (TS23, RNA in situ) PMID:16602821; (TS28, RNA in situ) PMID:16602821
- Prkaca: (TS22, RNA in situ) PMID:14681479; (TS28, RT-PCR)
- Amer1: (TS20, RNA in situ) PMID:20503382; (TS22, RNA in situ) PMID:20503382; 1 more
- Malt1: (TS23, RNA in situ) PMID:21267068
- Numbl: (TS20, RNA in situ) PMID:9169836; (TS28, RNA in situ) PMID:16602821; 1 more
- Miga1: (TS28, knock-in reporter) PMID:24194600
- Srek1: (TS21, RNA in situ) PMID:16033648
- Insm2 (insulinoma-associated 2): (TS23, RNA in situ) PMID:16602821; (TS28, RNA in situ) PMID:16602821
- Eml4: (TS26, RNA in situ) PMID:17196341; (TS23, RNA in situ) PMID:17196341
- H2-D1: (TS28, RT-PCR)
- Crb3: (TS23, RNA in situ) PMID:16602821; (TS28, RNA in situ) PMID:16602821
- Srrm1: (TS21, RNA in situ) PMID:16033648; (TS28, RNA in situ) PMID:16602821; 2 more
- Htr4: (TS28, knock-in reporter); (TS23, RNA in situ) PMID:16602821; 2 more
- Prpf18: (TS27, RNA in situ) PMID:16033648; (TS28, knock-in reporter) PMID:24194600
- Plekha1: (TS28, western) PMID:26242484; (TS27, western) PMID:26242484; 3 more
- Chp2: (TS28, knock-in reporter) PMID:24194600
- Slc22a17: (TS22, RNA in situ) PMID:14681479; (TS28, RNA in situ) PMID:16602821; 1 more
- Pim3: (TS25, RNA in situ) PMID:10713710
- Skil: (TS23, RNA in situ) PMID:16602821; (TS28, RNA in situ) PMID:16602821
- Prkca (protein kinase C, alpha): (TS22, RNA in situ) PMID:14681479; (TS28, RT-PCR)
- Ccl4: (TS28, RNA in situ) PMID:16602821
- Rbm43 (RNA binding motif protein 43): (TS21, RNA in situ) PMID:16033648
- Trim14: (TS21, RNA in situ) PMID:15618518
- Cpeb4: (TS22, knock-in reporter) PMID:27381259
- Krtap3-3 (keratin associated protein 3-3): (TS28, RNA in situ) PMID:16602821; (TS23, RNA in situ) PMID:16602821
- Ssh3: (TS22, RNA in situ) PMID:14531860
- Eps8l3 (EPS8-like 3): (TS22, RNA in situ) PMID:14681479
- H3f3b: (TS28, knock-in reporter) PMID:24194600
- Slc22a13: (TS22, RNA in situ) PMID:14681479
- Thoc2l: (TS28, RNA in situ) PMID:16602821; (TS23, RNA in situ) PMID:16602821
- Prmt3: (TS23, RNA in situ) PMID:16602821; (TS27, RNA in situ) PMID:16033648; 2 more
- Rxrb: (TS26, RNA in situ) PMID:19741146; (TS27, immunohistochemistry) PMID:19741146; 2 more
- Kirrel1: (TS21, RNA in situ) PMID:39049046; (TS22, RT-PCR) PMID:39049046; 5 more
- Pram1: (TS28, knock-in reporter) PMID:24194600
- Adgrl1: (TS23, RNA in situ) PMID:16602821; (TS28, RNA in situ) PMID:16602821
- Mgll: (TS22, RNA in situ) PMID:14681479
- Nt5c: (TS28, knock-in reporter) PMID:24194600
- Gabrq: (TS28, RT-PCR)
- Plagl2: (TS20, RNA in situ) PMID:16193498
- Degs1 (delta 4-desaturase, sphingolipid 1): (TS22, RNA in situ) PMID:14681479
- Gdf1: (TS28, northern) PMID:2034669; (TS22, immunohistochemistry) PMID:2034669
- Cyp4f16: (TS28, knock-in reporter) PMID:24194600
- Sergef: (TS23, RNA in situ) PMID:21267068
- Rian: (TS23, RNA in situ) PMID:16602821; (TS20, RNA in situ) PMID:29237115; 2 more
- Plcd3 (phospholipase C, delta 3): (TS22, RNA in situ) PMID:14681479
- Grb7: (TS27, western) PMID:20133770; (TS24, western) PMID:20133770; 3 more
- Gm4129: (TS23, RNA in situ) PMID:16602821; (TS28, RNA in situ) PMID:16602821
- Slc7a4: (TS23, RNA in situ) PMID:21267068; (TS22, RNA in situ) PMID:14681479
- Gspt2: (TS28, knock-in reporter) PMID:24194600
- Sltm: (TS27, RNA in situ) PMID:16033648; (TS21, RNA in situ) PMID:16033648
- Fgfr3: (TS28, northern) PMID:8382556; (TS20, RNA in situ) PMID:10572046; 12 more
- Lig1: (TS22, RNA in situ) PMID:14681479
- Krt19 (keratin 19): (TS28, RNA in situ) PMID:16602821; (TS23, RNA in situ) PMID:16602821
- Ppp3ca: (TS23, RNA in situ) PMID:21267068
- Tlx3 (T cell leukemia, homeobox 3): (TS22, immunohistochemistry) PMID:33996801; (TS28, RNA in situ) PMID:16602821; 3 more
- Rimklb: (TS28, knock-in reporter) PMID:24194600; (TS23, RNA in situ) PMID:21267068
- Prkci: (TS20, RNA in situ) PMID:16931174; (TS22, RNA in situ) PMID:16931174; 1 more
- Setd5: (TS22, RNA in situ) PMID:14681479
- Zfp36: (TS28, RT-PCR)
- Anpep: (TS22, RNA in situ) PMID:14681479
- Atxn10: (TS28, RNA in situ) PMID:16602821; (TS23, RNA in situ) PMID:16602821
- Pak3: (TS28, northern) PMID:10352232
- Adora1: (TS28, knock-in reporter) PMID:24194600; (TS28, RT-PCR)
- Hic1: (TS28, RT-PCR) PMID:21309068
- Cdh22: (TS28, northern) PMID:10398531; (TS23, RNA in situ) PMID:16602821; 1 more
- Shc4: (TS20, immunohistochemistry) PMID:21117147; (TS23, immunohistochemistry) PMID:21117147; 2 more
- Il2rg: (TS28, RT-PCR)
- Elavl4: (TS23, RNA in situ) PMID:16602821; (TS24, western) PMID:21389246; 7 more
- Lhx6: (TS28, RNA in situ) PMID:16602821; (TS23, RNA in situ) PMID:16602821
- Ptn: (TS23, RNA in situ) PMID:16602821; (TS22, immunohistochemistry) PMID:7867507; 3 more
- Uros: (TS22, RNA in situ) PMID:14681479
- Entpd4 (ectonucleoside triphosphate diphosphohydrolase 4): (TS23, RNA in situ) PMID:16602821; (TS22, RNA in situ) PMID:14681479; 1 more
- Sbk1: (TS22, RNA in situ) PMID:14681479
- Dgkb: (TS23, RNA in situ) PMID:16602821; (TS22, RNA in situ) PMID:14681479; 1 more
- Itsn1: (TS22, RNA in situ) PMID:12466854; (TS22, RNA in situ) PMID:14681479
- Cpt2: (TS28, RNA in situ) PMID:16602821; (TS23, RNA in situ) PMID:16602821; 1 more
- Twf1 (twinfilin actin binding protein 1): (TS22, RNA in situ) PMID:14681479
- Flii: (TS28, knock-in reporter) PMID:24194600
- Aplnr: (TS28, knock-in reporter) PMID:24194600; (TS28, RNA in situ) PMID:16602821; 1 more
- Stk16: (TS28, knock-in reporter) PMID:24194600
- Tbx4: (TS27, RNA in situ) PMID:15618518
- Nmnat2 (nicotinamide nucleotide adenylyltransferase 2): (TS22, RNA in situ) PMID:14681479; (TS23, RNA in situ) PMID:21267068
- Nr1h4: (TS21, RNA in situ) PMID:15618518
- Sdf4: (TS28, RT-PCR)
- Nav2: (TS20, RNA in situ) PMID:19026994; (TS28, RT-PCR) PMID:15158073
- Cep164: (TS28, knock-in reporter) PMID:24194600; (TS20, knock-in reporter) PMID:31990917
- Adra2a: (TS28, RNA in situ) PMID:16602821; (TS28, knock-in reporter) PMID:24194600; 2 more
- Btrc: (TS20, RT-PCR) PMID:38280229; (TS23, RT-PCR) PMID:38280229; 3 more
- Nckap1l: (TS28, RT-PCR) PMID:19015308
- Cdk1: (TS22, RNA in situ) PMID:14681479
- Tsg101: (TS28, western) PMID:26115514; (TS23, RNA in situ) PMID:21267068; 1 more
- Crkl: (TS23, RNA in situ) PMID:16602821; (TS28, RNA in situ) PMID:16602821; 1 more
- Pcdha7: (TS23, RNA in situ) PMID:21267068
- Cdc14a: (TS28, knock-in reporter) PMID:24194600; (TS22, RNA in situ) PMID:14681479
- Uchl4: (TS23, RNA in situ) PMID:21267068
- Rab34: (TS28, knock-in reporter) PMID:24194600
- Myrf: (TS28, RT-PCR) PMID:30249802; (TS28, immunohistochemistry) PMID:37371026; 9 more
- Dalrd3: (TS23, RNA in situ) PMID:21267068
- Bptf: (TS23, RNA in situ) PMID:16602821; (TS28, RNA in situ) PMID:16602821
- Pcdhb13: (TS27, RT-PCR) PMID:18279309; (TS21, RT-PCR) PMID:18279309; 4 more
- Ifnar1: (TS23, RNA in situ) PMID:16602821; (TS28, RNA in situ) PMID:16602821; 2 more
- Zfp521: (TS23, RNA in situ) PMID:16602821; (TS27, RNA in situ) PMID:15618518; 2 more
- Rab11fip4: (TS23, RNA in situ) PMID:21267068
- Cbfa2t3: (TS23, RNA in situ) PMID:16602821; (TS28, RNA in situ) PMID:16602821
- Fnta: (TS28, knock-in reporter) PMID:24194600; (TS28, RT-PCR)
- Tbxa2r: (TS28, RT-PCR)
- S1pr3: (TS28, RNA in situ) PMID:16602821; (TS23, RNA in situ) PMID:16602821
- Rccd1: (TS28, knock-in reporter) PMID:24194600
- Zdhhc2: (TS23, RNA in situ) PMID:21267068
- Bcam: (TS27, RNA in situ) PMID:25826454; (TS22, RNA in situ) PMID:25826454; 1 more
- Atp2b3 (ATPase, Ca++ transporting, plasma membrane 3): (TS26, RNA in situ) PMID:10434059; (TS22, RNA in situ) PMID:14681479
- Adcy8: (TS22, RNA in situ) PMID:17953485; (TS22, RNA in situ) PMID:14681479
- Ephb1: (TS22, RNA in situ) PMID:14681479; (TS28, RNA in situ) PMID:16602821; 2 more
- Avpr1a: (TS28, RNA in situ) PMID:16602821; (TS28, RT-PCR); 1 more
- Pibf1: (TS28, knock-in reporter) PMID:24194600
- Sart1: (TS28, knock-in reporter) PMID:24194600
- Eps15: (TS24, RNA in situ) PMID:7566980; (TS28, western) PMID:26115514; 3 more
- Gtf2i: (TS21, RNA in situ) PMID:15618518; (TS27, RNA in situ) PMID:15618518
- Mmgt1: (TS23, RNA in situ) PMID:21267068
- Septin3: (TS28, RNA in situ) PMID:16602821; (TS21, RNA in situ) PMID:10446280; 3 more
- B4galnt1: (TS23, RNA in situ) PMID:21267068; (TS22, RNA in situ) PMID:14681479
- Noct: (TS28, RNA in situ) PMID:16602821; (TS23, RNA in situ) PMID:16602821
- Etos1: (TS23, RNA in situ) PMID:21267068
- Cfap68 (cilia and flagella associated protein 68): (TS28, knock-in reporter) PMID:24194600
- Aars1 (alanyl-tRNA synthetase 1): (TS22, RNA in situ) PMID:14681479
- Sun2 (Sad1 and UNC84 domain containing 2): (TS28, knock-in reporter) PMID:24194600
- Lmcd1: (TS21, RNA in situ) PMID:15618518
- Fkbp2: (TS23, RNA in situ) PMID:16602821; (TS28, RNA in situ) PMID:16602821
- Ipo8: (TS28, RNA in situ) PMID:16602821; (TS28, knock-in reporter) PMID:24194600; 1 more
- Ighmbp2: (TS23, western) PMID:15269181; (TS26, western) PMID:15269181; 2 more
- Hdac2: (TS27, RNA in situ) PMID:15618518; (TS21, RNA in situ) PMID:15618518; 3 more
- Defb11: (TS28, RNA in situ) PMID:16602821; (TS23, RNA in situ) PMID:16602821
- Slc38a5: (TS28, RT-PCR) PMID:19642194; (TS22, RT-PCR) PMID:19642194; 2 more
- Adam5: (TS21, RNA in situ) PMID:16033648
- Prrt2: (TS23, RT-PCR) PMID:32891704; (TS28, RT-PCR) PMID:32891704; 1 more
- U2af1: (TS21, RNA in situ) PMID:16033648; (TS22, RNA in situ) PMID:12466854
- Reep2: (TS23, RNA in situ) PMID:21267068
- Blk: (TS28, RNA in situ) PMID:16602821; (TS23, RNA in situ) PMID:16602821
- Smim11: (TS28, knock-in reporter) PMID:24194600; (TS22, RNA in situ) PMID:12466854; 1 more
- Bmal1: (TS27, RNA in situ) PMID:15618518; (TS21, RNA in situ) PMID:15618518
- Khdrbs3: (TS21, RNA in situ) PMID:16033648
- Pcdhb1: (TS24, RT-PCR) PMID:18279309; (TS26, RT-PCR) PMID:18279309; 4 more
- Nipal3: (TS23, RNA in situ) PMID:21267068
- Tacr3: (TS28, RT-PCR); (TS22, RNA in situ) PMID:14681479
- Zcchc14: (TS21, RNA in situ) PMID:15618518
- Bcas1: (TS28, immunohistochemistry) PMID:37371026; (TS27, immunohistochemistry) PMID:37371026; 1 more
- Gbx2: (TS20, RNA in situ) PMID:7687285; (TS23, RNA in situ) PMID:32244588; 5 more
- Rtn4rl1 (reticulon 4 receptor-like 1): (TS21, RNA in situ) PMID:14664809; (TS27, RNA in situ) PMID:14664809
- Dhx16: (TS28, knock-in reporter) PMID:24194600
- Pou4f2: (TS21, RT-PCR) PMID:8537352
- Mat1a: (TS22, RNA in situ) PMID:14681479
- Snrk: (TS23, RNA in situ) PMID:16602821; (TS22, RNA in situ) PMID:12234663; 1 more
